Set: Degradation Of Extracellular Matrix R-HSA-1474228
Species: Homo sapiens
Database: Enrichr library Reactome 2022
Set type: genes taking part in a curated pathway
Resource: https://reactome.org/download-data

Genes (109):
- MMP9 (matrix metallopeptidase 9)
- CAPN7 (calpain 7)
- CTSK (cathepsin K)
- MMP12 (matrix metallopeptidase 12)
- TPSAB1 (tryptase alpha/beta 1)
- MMP2 (matrix metallopeptidase 2)
- CAPN10 (calpain 10)
- PHYKPL (5-phosphohydroxy-L-lysine phospho-lyase)
- CMA1 (chymase 1)
- CTSB (cathepsin B)
- MMP15 (matrix metallopeptidase 15)
- CTRB2 (chymotrypsinogen B2)
- CTSG (cathepsin G)
- PLG (plasminogen)
- ADAM17 (ADAM metallopeptidase domain 17)
- CAPN2 (calpain 2)
- MMP14 (matrix metallopeptidase 14)
- MMP7 (matrix metallopeptidase 7)
- MMP16 (matrix metallopeptidase 16)
- NCSTN (nicastrin)
- ADAMTS16 (ADAM metallopeptidase with thrombospondin type 1 motif 16)
- CAPN6 (calpain 6)
- OPTC (opticin)
- ADAMTS8 (ADAM metallopeptidase with thrombospondin type 1 motif 8)
- COL17A1 (collagen type XVII alpha 1 chain)
- COL23A1 (collagen type XXIII alpha 1 chain)
- CXXC1 (CXXC finger protein 1)
- CAPN13 (calpain 13)
- HSPG2 (heparan sulfate proteoglycan 2)
- ADAM10 (ADAM metallopeptidase domain 10)
- CTRB1 (chymotrypsinogen B1)
- MMP13 (matrix metallopeptidase 13)
- TLL1 (tolloid like 1)
- ACAN (aggrecan)
- KLK2 (kallikrein related peptidase 2)
- ADAM9 (ADAM metallopeptidase domain 9)
- CAPN5 (calpain 5)
- MMP24 (matrix metallopeptidase 24)
- FZR1 (fizzy and cell division cycle 20 related 1)
- CAPN9 (calpain 9)
- CAPN8 (calpain 8)
- ADAMTS18 (ADAM metallopeptidase with thrombospondin type 1 motif 18)
- ADAM15 (ADAM metallopeptidase domain 15)
- BMP1 (bone morphogenetic protein 1)
- COL15A1 (collagen type XV alpha 1 chain)
- CTSS (cathepsin S)
- ADAMTS5 (ADAM metallopeptidase with thrombospondin type 1 motif 5)
- PSEN1 (presenilin 1)
- ERC2 (ELKS/RAB6-interacting/CAST family member 2)
- COL16A1 (collagen type XVI alpha 1 chain)
- LAMB3 (laminin subunit beta 3)
- MMP8 (matrix metallopeptidase 8)
- CD44 (CD44 molecule (IN blood group))
- BCAN (brevican)
- COL26A1 (collagen type XXVI alpha 1 chain)
- COL13A1 (collagen type XIII alpha 1 chain)
- CAPN15 (calpain 15)
- DCN (decorin)
- COL19A1 (collagen type XIX alpha 1 chain)
- CAPN11 (calpain 11)
- TLL2 (tolloid like 2)
- COL14A1 (collagen type XIV alpha 1 chain)
- COL12A1 (collagen type XII alpha 1 chain)
- ELANE (elastase, neutrophil expressed)
- TMPRSS6 (transmembrane serine protease 6)
- HTRA1 (HtrA serine peptidase 1)
- ADAMTS1 (ADAM metallopeptidase with thrombospondin type 1 motif 1)
- CAPN3 (calpain 3)
- LAMC1 (laminin subunit gamma 1)
- COL9A1 (collagen type IX alpha 1 chain)
- CASP3 (caspase 3)
- LAMA4 (laminin subunit alpha 4)
- PRSS2 (serine protease 2)
- CAPN12 (calpain 12)
- TIMP1 (TIMP metallopeptidase inhibitor 1)
- ADAM8 (ADAM metallopeptidase domain 8)
- MMP3 (matrix metallopeptidase 3)
- SPOCK3 (SPARC (osteonectin), cwcv and kazal like domains proteoglycan 3)
- MMP10 (matrix metallopeptidase 10)
- PRSS58 (serine protease 58)
- KLK7 (kallikrein related peptidase 7)
- BSG (basigin (Ok blood group))
- MMP19 (matrix metallopeptidase 19)
- ADAMTS4 (ADAM metallopeptidase with thrombospondin type 1 motif 4)
- SCUBE3 (signal peptide, CUB domain and EGF like domain containing 3)
- FURIN (furin, paired basic amino acid cleaving enzyme)
- MMP1 (matrix metallopeptidase 1)
- CTSV (cathepsin V)
- KLKB1 (kallikrein B1)
- CAPNS2 (calpain small subunit 2)
- CTSL (cathepsin L)
- MMP11 (matrix metallopeptidase 11)
- LAMC2 (laminin subunit gamma 2)
- COL18A1 (collagen type XVIII alpha 1 chain)
- LAMA5 (laminin subunit alpha 5)
- LAMB1 (laminin subunit beta 1)
- TIMP2 (TIMP metallopeptidase inhibitor 2)
- COL9A3 (collagen type IX alpha 3 chain)
- CAPN1 (calpain 1)
- MMP17 (matrix metallopeptidase 17)
- SCUBE1 (signal peptide, CUB domain and EGF like domain containing 1)
- CAPN14 (calpain 14)
- CTSD (cathepsin D)
- CAPNS1 (calpain small subunit 1)
- ADAMTS9 (ADAM metallopeptidase with thrombospondin type 1 motif 9)
- MMP28 (matrix metallopeptidase 28)
- COL25A1 (collagen type XXV alpha 1 chain)
- COL9A2 (collagen type IX alpha 2 chain)
- NID1 (nidogen 1)
